# Codeine-6-glucuronide

Organism: Homo sapiens
Source: Harmonizome dataset HMDB Metabolites of Enzymes
Set type: metabolite
Association: protein-metabolite associations by manual literature curation
Measurement: association by literature curation

A morphinane alkaloid that has formula C24H29NO9. (Chemical Entities of Biological Interest Ontology, CHEBI_80580)

Genes (18):
- UGT1A1 (UDP glucuronosyltransferase family 1 member A1)
- UGT1A10 (UDP glucuronosyltransferase family 1 member A10)
- UGT1A3 (UDP glucuronosyltransferase family 1 member A3)
- UGT1A4 (UDP glucuronosyltransferase family 1 member A4)
- UGT1A5 (UDP glucuronosyltransferase family 1 member A5)
- UGT1A6 (UDP glucuronosyltransferase family 1 member A6)
- UGT1A7 (UDP glucuronosyltransferase family 1 member A7)
- UGT1A8 (UDP glucuronosyltransferase family 1 member A8)
- UGT1A9 (UDP glucuronosyltransferase family 1 member A9)
- UGT2A1 (UDP glucuronosyltransferase family 2 member A1 complex locus)
- UGT2A3 (UDP glucuronosyltransferase family 2 member A3)
- UGT2B10 (UDP glucuronosyltransferase family 2 member B10)
- UGT2B11 (UDP glucuronosyltransferase family 2 member B11)
- UGT2B15 (UDP glucuronosyltransferase family 2 member B15)
- UGT2B17 (UDP glucuronosyltransferase family 2 member B17)
- UGT2B28 (UDP glucuronosyltransferase family 2 member B28)
- UGT2B4 (UDP glucuronosyltransferase family 2 member B4)
- UGT2B7 (UDP glucuronosyltransferase family 2 member B7)

Link: http://www.hmdb.ca/metabolites/HMDB60464
